# regulation of proteasome assembly

Organism: Mus musculus
Source: Gene Ontology annotations
Aspect: biological process
Evidence codes: IBA biological aspect of ancestor; IEA electronic annotation; ISO sequence orthology

Any process that modulates the rate, frequency, or extent of the aggregation, arrangement and bonding together of a mature, active proteasome complex.

Genes annotated directly (1):
- Ublcp1 (ubiquitin-like domain containing CTD phosphatase 1): involved in, IEA; IBA; ISO

Identifier: GO:0090364
Parent terms: is a regulation of protein-containing complex assembly
Regulates: regulates proteasome assembly
